PMC10082046-41467 2023 37049 MOESM6 ESM.xlsx-Sheet1-Supplementary Data 3 Genes Downregulated In ASPS-KY Cells By ASPSCR1-TFE3 Knockdown TFE3
Homo sapiens, Enrichr library Rummagene transcription factors

Study: PMC10082046
Set type: gene sets mined from supplementary tables of open-access papers
Resource: https://rummagene.com/

Genes (1404):
A2M, AADAC, ABCA13, ABCA5, ABCB1, ABCB5, ABCB6, ABCB9, ABCC1, ABCC2, ABCD3, ABCG1, ABCG2, ABHD18, ABHD2, ABHD6, ABR, ACER3, ACO2, ACOT11, ACSL4, ACSS2, ADAMTS14, ADARB1, ADAT2,
ADCY6, ADCY8, ADGRF4, ADGRG1, ADM, ADSS1, AFF3, AFG3L2, AGA, AGO4, AGPAT3, AGTRAP, AHNAK2, AIM2, AK2, AK4, AK4P3, AKAP1, ALAS1, ALDH18A1, ALDH1A2, ALDOA, ALDOC, ALG1, ALG1L2,
ALG3, ALG9, ANGPTL2, ANK2, ANKRD37, ANKRD6, ANKRD9, ANO10, AOX1, AP1S2, AP5M1, AP5Z1, APBB3, APOL1, APOL2, APOOL, ARFGAP1, ARHGAP8, ARHGEF28, ARL13B, ARL8B, ARSK, ARV1, ARX, ASAH1,
ASAP3, ASCC3, ASL, ASPH, ATAD1, ATF3, ATP13A3, ATP1A1, ATP1B1, ATP1B3, ATP2B2, ATP2B4, ATP5F1C, ATP5F1D, ATP5MC1, ATP5MJ, ATP5PD, ATP5PO, ATP6AP2, ATP6V0A1, ATP6V0A2, ATP6V0C, ATP6V0D2, ATP6V0E1, ATP6V0E2,
ATP6V1C1, ATP6V1D, ATP6V1H, ATP7A, AVPI1, B3GNT2, B3GNT5, B4GALT4, B4GALT5, B4GALT7, BAG1, BAIAP2, BAK1, BAMBI, BCAR3, BCAT2, BCCIP, BCL2A1, BCL2L2, BDH1, BDNF, BHLHE40, BHLHE41, BLOC1S3, BMPER,
BNIP3, BOC, BOLA2, BOLA2B, BOLA3, BPNT2, BRF1, BRI3, BRICD5, BTAF1, BTBD6, BUD23, C1GALT1, C1R, C2, CA12, CA13, CA2, CA9, CAAP1, CACHD1, CACNA1E, CACNG4, CALML4, CALR,
CALU, CAMTA1, CARD19, CARNMT1, CARS2, CASP4, CASP5, CAST, CBFA2T2, CBLB, CCDC28B, CCDC43, CCDC78, CCDC93, CCL26, CCN4, CCNA1, CCND1, CCR1, CCRL2, CD164, CD1D, CD276, CD36, CD44,
CD46, CD47, CD55, CD59, CD69, CD9, CD99L2, CDC26, CDCP1, CDH10, CDK13, CDK8, CDS1, CDS2, CEACAM1, CEACAM21, CEACAM3, CEACAM4, CEACAM5, CEACAM6, CEACAM7, CEBPB, CELF2, CEND1, CENPW,
CEP152, CEPT1, CERK, CERS6, CERT1, CFAP36, CFAP61, CFI, CFTR, CH25H, CHCHD10, CHCHD4, CHCHD7, CHD1L, CHKA, CHML, CHMP2B, CHPT1, CHRM3, CHRM4, CHST11, CHST4, CHURC1-FNTB, CIBAR1, CINP,
CIPC, CKMT2, CLCC1, CLCN3, CLCN4, CLCNKA, CLCNKB, CLDN12, CLIP4, CLMP, CLN3, CLN6, CLN8, CLPTM1, CLYBL, CNNM4, CNPPD1, CNPY2, CNTN3, CNTNAP4, COA6, COL11A1, COL12A1, COL4A2, COL8A1,
COMMD3, COMTD1, COQ10A, COQ3, COQ9, COX4I1, COX5A, COX5B, COX6B1, COX7B, COX7C, CP, CPEB1, CPEB2, CPM, CRTAP, CRTC2, CRY1, CRYAB, CRYBG3, CS, CSGALNACT1, CSMD3, CSPP1, CSTA,
CSTF3, CTNNB1, CTNS, CTSB, CTSC, CTSD, CTSK, CTSL, CTSV, CTTN, CXADR, CYB561, CYB561A3, CYB5A, CYCS, CYP17A1, CYP20A1, CYP2U1, CYP39A1, CYP4F22, CYRIA, CYSTM1, CYTH1, DAB2, DAP3,
DCXR, DDIT3, DDR2, DEFB1, DENND2D, DEPP1, DESI1, DEXI, DGAT1, DHCR7, DHDDS, DHRS7, DHRS7B, DHX35, DIPK2A, DISP1, DKK1, DLAT, DLX2, DMKN, DNAAF5, DNAH7, DNAJC1, DNAJC10, DNAJC11,
DNASE1L1, DNASE1L3, DNASE2, DNER, DNPH1, DOK3, DPAGT1, DPCD, DPM3, DPP6, DPY19L1, DRAM2, DSG2, DSP, DUS3L, DUSP1, DUSP23, DUSP3, DYNC2I1, E2F5, EBP, EBPL, ECI1, EDEM2, EDNRA,
EFHC1, EGLN1, EGR2, EI24, EIF1, EIF3B, ELMOD2, ELOVL4, ELOVL5, ELOVL7, ELP5, EMC3, EME2, ENDOG, ENGASE, ENO1, ENO2, ENPP4, ENPP5, ENTPD4, ENTPD5, EPAS1, EPHA5, EPHB1, EPHX4,
EPOR, EPRS1, EPS15L1, ERAP1, ERO1A, ERP44, ESCO1, ESF1, ESYT2, ETFDH, EVA1A, EVI2B, EVL, EXD2, EXOC3, EXT1, EZR, F11R, F12, F2RL1, F3, FABP4, FADS1, FAF1, FAF2,
FAHD1, FAHD2A, FAHD2B, FAM124A, FAM131A, FAM13A, FAM162A, FAM167A, FAM53B, FAM81A, FARSA, FASTKD1, FAT4, FBLN2, FBXL16, FBXO32, FCRLB, FEM1B, FGF7, FH, FIG4, FITM2, FLCN, FLNB, FMN2,
FMOD, FNBP1L, FNBP4, FNIP2, FNTB, FOXF1, FST, FYRD1, FZD10, FZD8, G0S2, G6PC3, GALNS, GALNT18, GAS2L1, GCGR, GCLC, GCNT2, GCNT3, GDE1, GDPD1, GEMIN4, GFM1, GFM2, GGT1,
GGT2P, GGT3P, GGT7, GGTLC1, GGTLC2, GGTLC3, GIPR, GLA, GLMP, GLP1R, GLRA3, GLT8D1, GM2A, GNAI1, GNS, GOLGA4, GON7, GOSR2, GOT1, GPAT3, GPAT4, GPD2, GPI, GPNMB, GPR137B,
GPR157, GPR183, GPR3, GPR37, GPRC5A, GPRC5B, GRAMD1B, GRAMD4, GRB14, GREB1, GREM2, GRK3, GRK5, GRM1, GRPEL1, GSDMC, GUCY2C, GULP1, GYS1, HACD1, HAGH, HAGHL, HBEGF, HCCS, HDDC3,
HERPUD2, HEXA, HGD, HGF, HHATL, HHIP, HILPDA, HINT1, HINT3, HIRA, HK1, HLA-DMA, HLA-DMB, HLA-DRA, HLA-DRB1, HLA-DRB3, HLA-DRB4, HLA-DRB5, HLF, HM13, HMBS, HMOX1, HMOX2, HNF4G, HNRNPA1,
HNRNPA1L2, HNRNPA1L3, HNRNPU, HOGA1, HOMER1, HPCAL1, HRK, HS6ST1, HSCB, HSD11B1, HSD3B7, HSPA12A, HSPA1B, HSPA2, HSPB8, HSPD1, HTATIP2, HUS1, HYAL1, ICAM2, IDH3A, IER3, IFITM10, IFRD1, IFT27,
IGF1R, IGF2BP2, IGF2R, IGFBP3, IGFN1, IHH, IL13RA1, IL1B, IL1R2, IL1RAP, IL6R, IL7R, IMMP1L, INHBE, INSIG1, INSIG2, INSYN2B, IRS2, ISCA1, ISCA2, ITGA2, ITGB1BP1, ITGBL1, ITLN1, ITLN2,
ITPK1, ITPR2, ITPRID2, IVNS1ABP, JMJD6, JRK, KALRN, KAZN, KCNAB2, KCNE4, KCNG3, KCNH5, KCNJ4, KCNK1, KCNN3, KCTD5, KDELR3, KDM4C, KGD4, KIAA1671, KIF16B, KIF21A, KIF26B, KIF9, KIFC2,
KIFC3, KISS1R, KLF7, KLHL31, KLK1, KRR1, KRT10, KRT6A, KRT6B, KRT6C, KRT75, KYNU, LACTB2, LAGE3, LAMA1, LAMA4, LAMB1, LAMTOR5, LARP4, LARS2, LAT, LCP1, LEP, LEPROT, LETMD1,
LGALS8, LGALSL, LIF, LIMA1, LIMCH1, LINS1, LMAN1, LMBRD1, LMF1, LMLN, LNPEP, LNPK, LONP1, LONRF2, LOX, LOXL4, LPCAT1, LPIN1, LRFN4, LRP8, LRPAP1, LRPPRC, LRRC58, LRRC8C, LRRFIP1,
LSM6, LSR, LY96, LYRM7, LYSET, MAFF, MAFG, MAFK, MAN1A1, MANBA, MAOB, MAP3K5, MAPKAPK3, MARS2, MASP1, MAT1A, MATN3, MAX, MBNL1, MBNL2, MBP, MCCC1, MCF2L, MCOLN1, MCOLN3,
MCTP1, MDFIC, MEGF6, MEGF8, MELTF, MESD, MET, METRNL, MFSD1, MFSD11, MFSD2A, MFSD8, MGAT1, MGAT5, MGST1, MGST2, MGST3, MICA, MICAL3, MICB, MICOS10, MIEF1, MIMS1, MINDY1, MIPEP,
MIX23, MKKS, MKLN1, MLKL, MLLT10, MLPH, MLST8, MMP1, MOAP1, MOGS, MOK, MORF4L2, MORN4, MOSPD1, MPC1, MPG, MPZL1, MREG, MRPL15, MRPL17, MRPL21, MRPL35, MRPL4, MRPL41, MRPS12,
MRPS16, MRPS17, MRPS25, MRPS5, MRS2, MSANTD3, MSC, MSI2, MT-ND6, MTA3, MTFMT, MTFP1, MTFR1L, MTLN, MTMR10, MTO1, MTRF1L, MTTP, MUC13, MUL1, MYADM, MYDGF, MYL6, MYO15B, MYO16,
MYO19, MYSM1, MZT2A, MZT2B, NAA11, NAA40, NABP1, NAGPA, NAMPT, NANP, NAPA, NBEA, NCBP2AS2, NCEH1, NCLN, NDC1, NDFIP2, NDNF, NDRG1, NDRG4, NDUFA10, NDUFA3, NDUFA6, NDUFA8, NDUFAF4,
NDUFAF5, NDUFAF8, NDUFB3, NDUFB7, NDUFB8, NDUFC1, NDUFS6, NDUFS7, NDUFV3, NEFL, NEU1, NFIX, NME7, NMRK2, NOAZFP, NOC2L, NOL3, NOL4L, NPC1, NPR3, NPTX2, NR0B2, NR4A1, NR4A3, NR6A1,
NRG1, NRG2, NRN1, NSMCE2, NSMCE3, NSUN5, NSUN5P2, NT5E, NTSR2, NUCB1, NUDT4, NUDT6, NUDT9, NXF3, OCLN, OGDH, OLFM1, OLFM3, ORC6, OSBPL10, OSGIN1, OSGIN2, OSMR, OSR2, OSTF1,
OSTM1, OXNAD1, OXR1, P3H2, P4HA1, P4HA2, P4HTM, PACC1, PANX1, PAPSS2, PAQR5, PAQR8, PARM1, PATL1, PAXBP1, PCBD1, PCDH17, PCDH20, PCDH7, PCGF1, PCID2, PCK2, PCNX4, PCOLCE2, PCSK1,
PCSK1N, PCSK6, PCSK9, PDCD5, PDCD6, PDE3B, PDE4DIP, PDK1, PDLIM5, PDP1, PDSS1, PDZD8, PEG10, PEMT, PEPD, PER3, PERP, PEX3, PFKFB2, PFKFB3, PFKFB4, PFKP, PGAP4, PGAP6, PGF,
PGK1, PGP, PHB1, PHF7, PIEZO1, PIGB, PIGH, PIGL, PIGO, PIGU, PIK3AP1, PIK3C2A, PIM1, PIM3, PIP4P1, PISD, PKD1L2, PKIB, PKM, PKP2, PLA2G12A, PLA2G7, PLAAT3, PLD1, PLD3,
PLD6, PLEKHH1, PLGRKT, PLIN2, PLP1, PLPP3, PLPPR4, PLXNA4, PMP22, PNN, PNP, PNPLA3, POLR1C, POLR1H, POMGNT2, POPDC2, POR, PORCN, PPARGC1A, PPEF1, PPFIA4, PPFIBP2, PPID, PPIF, PPL,
PPP1R16A, PPP1R3C, PPP1R3E, PPP2R5B, PPTC7, PRADC1, PRCD, PRCP, PRKAG2, PRKAR2B, PRKCH, PROCR, PROK1, PSEN1, PSEN2, PSENEN, PSG1, PSG3, PSG4, PSG6, PSG7, PSG8, PSG9, PTDSS2, PTGES,
PTGFR, PTGS1, PTPDC1, PTPRF, PTPRM, PTPRR, PTX3, PVR, PWWP2B, PXDC1, RAB11FIP4, RAB20, RAB27A, RAB32, RAB38, RAB7A, RABAC1, RACK1, RAD1, RAD9A, RALGDS, RAP2A, RARB, RASGRF1, RBM19,
RBM28, RBPMS2, RCBTB1, RCL1, RDH10, RDH13, RELN, RETREG1, RETSAT, REX1BD, RFT1, RGS20, RGS3, RGS5, RHBDF1, RHOT2, RIMBP2, RIMKLB, RIOK3, RIOX2, RIPK2, RITA1, RNASE4, RNASEH1, RNASET2,
RND3, RNF128, RNF13, RNF14, RNF141, RNF145, RNF19A, RNF43, RNFT2, RORA, RORC, RPP25, RPS24, RPS6KA2, RRBP1, RSBN1, RTL8A, RTL8B, RTL8C, RTN4IP1, RTN4R, RUFY2, RUNDC1, S100A10, S100A3,
S100A6, SAMM50, SCAF4, SCARB1, SCD, SCLY, SDC1, SDC2, SDC4, SDF4, SDHAF3, SDHB, SDHD, SDSL, SEC16B, SEC22C, SEC61A2, SEL1L, SEL1L3, SELENOI, SEMA4D, SEPHS2, SERPINB3, SERPINB4, SERPINB6,
SERPINE1, SERPINE2, SERTAD2, SETD4, SETDB2, SFRP1, SFXN1, SFXN4, SGMS1, SGPP1, SH3TC1, SHB, SHMT2, SHOC1, SIAE, SIL1, SIRAL2, SIRPA, SIRT5, SIRT7, SLC10A3, SLC12A2, SLC15A4, SLC16A1, SLC16A3,
SLC16A7, SLC17A5, SLC18B1, SLC19A2, SLC1A1, SLC20A1, SLC22A15, SLC23A2, SLC25A11, SLC25A12, SLC25A19, SLC25A27, SLC25A39, SLC25A4, SLC25A40, SLC25A44, SLC26A6, SLC26A7, SLC27A4, SLC28A3, SLC29A1, SLC2A1, SLC2A13, SLC2A14, SLC2A3,
SLC30A3, SLC30A7, SLC31A1, SLC33A1, SLC33A2, SLC35A1, SLC35A2, SLC35B2, SLC35B4, SLC35E1, SLC35E3, SLC35E4, SLC35F6, SLC35G2, SLC37A3, SLC37A4, SLC38A10, SLC38A7, SLC39A1, SLC39A13, SLC39A14, SLC39A7, SLC39A8, SLC41A2, SLC43A3,
SLC44A3, SLC46A3, SLC47A1, SLC47A2, SLC4A2, SLC4A4, SLC51B, SLC52A1, SLC52A2, SLC61A1, SLC66A1, SLC67A1, SLC6A12, SLC6A15, SLC6A6, SLC6A8, SLC7A1, SLC7A11, SLC7A5, SLC7A7, SLC9A8, SLCO4C1, SLIT3, SLPI, SMCR8,
SMG1, SMIM12, SMIM3, SMOC1, SMYD3, SNAPC1, SNCA, SNCB, SNRPA1, SNTB1, SNX8, SOAT1, SOCS1, SOCS3, SOD2, SORD, SPAG16, SPAG17, SPAG4, SPATA19, SPATC1L, SPATS1, SPICE1, SPINK1, SPINK13,
SPIRE1, SPNS1, SPP1, SPRING1, SPSB1, SPTBN1, SPTLC2, SPTSSA, SQOR, SQSTM1, SRD5A3, SSR1, ST3GAL1, ST3GAL5, ST3GAL6, ST6GALNAC5, ST7L, STAMBPL1, STARD10, STC1, STEAP2, STEAP3, STK4, STRIP2, STX3,
STX4, STX7, STYXL1, SUCLG1, SULF2, SULT1C2, SUPV3L1, SUSD1, SUV39H1, SV2A, SV2B, SYNGR3, SYNJ2, SYNM, SYS1, SYT13, SYTL2, SYTL5, TACC2, TACO1, TAF9B, TANGO2, TBC1D25, TBC1D7, TCERG1L,
TCN2, TCTN2, TENT5A, TEX264, TFE3, TFPI, TFPI2, TFRC, TGDS, TGFBR3, THEM6, TIGD2, TIMM13, TIMM17A, TIMM21, TIMM22, TIMM44, TIMM8A, TIMM8B, TIMM9, TIMP3, TKT, TLCD3A, TLCD4, TLCD5,
TLE6, TLK1, TM6SF1, TMC7, TMED4, TMEFF2, TMEM107, TMEM115, TMEM116, TMEM120B, TMEM127, TMEM129, TMEM132A, TMEM132B, TMEM138, TMEM144, TMEM147, TMEM14B, TMEM14C, TMEM14DP, TMEM14EP, TMEM161B, TMEM165, TMEM168, TMEM185B,
TMEM208, TMEM231, TMEM242, TMEM250, TMEM259, TMEM273, TMEM33, TMEM38B, TMEM39A, TMEM41A, TMEM45A, TMEM62, TMEM67, TMEM68, TMEM70, TMEM74B, TMEM9, TMEM9B, TMX2, TNFRSF14, TNFSF13B, TNFSF9, TOMM22, TOMM40, TOMM40L,
TOR3A, TP53INP2, TPCN1, TPCN2, TPST1, TRAK1, TRAK2, TRAM1, TRAPPC10, TRAPPC6A, TREM1, TRIB3, TRIM15, TRIM37, TRIM47, TRIM63, TRIO, TRMU, TRNAU1AP, TRNP1, TRPA1, TRPC3, TRPC7, TRPM7, TRPV2,
TSC22D3, TSKU, TSPAN10, TSPAN12, TSPAN5, TSPAN8, TUBB4A, TUBE1, TULP4, TVP23B, TVP23C, TVP23C-CDRT4, TXN, TXNDC11, TXNDC15, TXNL4A, TYR, UBAC1, UBE2Q1, UBE2QL1, UBL4A, UCHL5, UCK1, UFM1, UGGT2,
UGT1A6, ULBP1, ULBP2, ULBP3, ULK3, ULK4, UNK, UPP1, UQCC1, UQCC5, UQCC6, UQCRB, UQCRC2, USP32, USP6, VEGFA, VLDLR, VNN1, VPS13C, VPS18, VPS26C, VTN, VWCE, VWDE, WDR19,
WDR27, WDR35, WDR73, WDSUB1, WFDC3, WIPI1, WNT5A, WNT9A, WRAP73, WSB1, WTAP, YIF1B, YIPF2, YIPF3, YTHDF1, ZCCHC24, ZCCHC9, ZDHHC13, ZDHHC23, ZDHHC3, ZDHHC6, ZFAND6, ZFP62, ZNF248, ZNF469,
ZNF503, ZNF672, ZNF880, ZP1
